# resistance to chemicals: increased (cadmium)

Organism: Candida albicans SC5314
Source: Candida Genome Database phenotype annotations

Genes whose perturbation gives this phenotype (1):
- CAP1 (DNA-binding transcription factor): activation, aneuploid, classical genetics PMID:9922230

Parent terms: is a resistance to chemicals: increased
